Disease: autosomal recessive limb-girdle muscular dystrophy type 2Z
Species: Rattus norvegicus
Database: Alliance of Genome Resources disease annotations
Description: An autosomal recessive limb-girdle muscular dystrophy that is characterized by young-adult onset of slowly progressive proximal upper and lower limb muscle weakness and atrophy and that has material basis in homozygous mutation in the POGLUT1 gene on chromosome 3q13.
Identifier: DOID:0080762
Synonyms: AUTOSOMAL RECESSIVE LIMB-GIRDLE MUSCULAR DYSTROPHY TYPE 2R1; LGMD2Z; LGMDR21; LGMD type 2Z; limb-girdle muscular dystrophy 21; limb-girdle muscular dystrophy type 2Z
Parent terms: is a autosomal recessive limb-girdle muscular dystrophy
Evidence codes: IEA electronic annotation

Associated genes (1):
- Poglut1 (protein O-glucosyltransferase 1): implicated via orthology, IEA based on POGLUT1 (Hsa)
